PD228155
Homo sapiens, Probes & Drugs

Targets (4):
- MAPT (microtubule associated protein tau): biochemical pActivity 4.75
- KMT2A (lysine methyltransferase 2A): biochemical pActivity 4.9
- AMPC: biochemical pActivity 5.05
- MEN1 (menin 1): biochemical pActivity 4.9
